Gene list: KU812
Species: Homo sapiens
Database: Harmonizome dataset CCLE Cell Line Gene Mutation Profiles
Description: A immortal human blood cell line cell that has the characteristics: Chronic myelogeneous leukemia, Ph1 chromosome (+),basophi-like cells. (Cell Line Ontology, CLO_0050989)
Set type: cell line
Association: gene-cell line associations by mutation of gene in cell line
Measurement: gene mutation by hybrid capture sequencing

Genes (83):
- BTG1 (BTG anti-proliferation factor 1)
- PDE4DIP (phosphodiesterase 4D interacting protein)
- KAT6B (lysine acetyltransferase 6B)
- EPHA6 (EPH receptor A6)
- TTN (titin)
- DGKB (diacylglycerol kinase beta)
- MAP4K1 (mitogen-activated protein kinase kinase kinase kinase 1)
- EPHA5 (EPH receptor A5)
- DST (dystonin)
- NPM1 (nucleophosmin 1)
- ZMYM2 (zinc finger MYM-type containing 2)
- KLK7 (kallikrein related peptidase 7)
- GRIA3 (glutamate ionotropic receptor AMPA type subunit 3)
- MSH3 (mutS homolog 3)
- PKN1 (protein kinase N1)
- TEC (tec protein tyrosine kinase)
- AAK1 (AP2 associated kinase 1)
- NCAM1 (neural cell adhesion molecule 1)
- DACH1 (dachshund family transcription factor 1)
- FLT4 (fms related receptor tyrosine kinase 4)
- ALPK1 (alpha kinase 1)
- RECQL4 (RecQ like helicase 4)
- FOXP1 (forkhead box P1)
- TAF1L (TATA-box binding protein associated factor 1 like)
- MAP3K14 (mitogen-activated protein kinase kinase kinase 14)
- HDAC1 (histone deacetylase 1)
- CACNB2 (calcium voltage-gated channel auxiliary subunit beta 2)
- CEP43 (centrosomal protein 43)
- TP63 (tumor protein p63)
- NPR1 (natriuretic peptide receptor 1)
- RGL2 (ral guanine nucleotide dissociation stimulator like 2)
- EDN1 (endothelin 1)
- AURKC (aurora kinase C)
- LAMP1 (lysosome associated membrane protein 1)
- NPRL2 (NPR2 like, GATOR1 complex subunit)
- PGR (progesterone receptor)
- MYLK (myosin light chain kinase)
- GUCY2C (guanylate cyclase 2C)
- NUP214 (nucleoporin 214)
- CTLA4 (cytotoxic T-lymphocyte associated protein 4)
- NFKB1 (nuclear factor kappa B subunit 1)
- ADGRG4 (adhesion G protein-coupled receptor G4)
- RARB (retinoic acid receptor beta)
- PHIP (PHIP subunit of CUL4-Ring ligase complex)
- MAML3 (mastermind like transcriptional coactivator 3)
- PRKDC (protein kinase, DNA-activated, catalytic subunit)
- SORL1 (sortilin related receptor 1)
- HIF1A (hypoxia inducible factor 1 subunit alpha)
- AMHR2 (anti-Mullerian hormone receptor type 2)
- MEF2A (myocyte enhancer factor 2A)
- ITPR2 (inositol 1,4,5-trisphosphate receptor type 2)
- DAPK2 (death associated protein kinase 2)
- FN1 (fibronectin 1)
- TMEM123 (transmembrane protein 123)
- HNF1A (HNF1 homeobox A)
- FGFR3 (fibroblast growth factor receptor 3)
- VEGFC (vascular endothelial growth factor C)
- ADAM28 (ADAM metallopeptidase domain 28)
- LDLR (low density lipoprotein receptor)
- NR1H2 (nuclear receptor subfamily 1 group H member 2)
- LATS2 (large tumor suppressor kinase 2)
- ALS2 (alsin Rho guanine nucleotide exchange factor ALS2)
- STK31 (serine/threonine kinase 31)
- ILK (integrin linked kinase)
- CLTCL1 (clathrin heavy chain like 1)
- NEK3 (NIMA related kinase 3)
- MAPK14 (mitogen-activated protein kinase 14)
- ASPH (aspartate beta-hydroxylase)
- TP53 (tumor protein p53)
- PMS1 (PMS1 homolog 1, mismatch repair system component)
- CDK11B (cyclin dependent kinase 11B)
- TRPS1 (transcriptional repressor GATA binding 1)
- CREB3L2 (cAMP responsive element binding protein 3 like 2)
- AKAP9 (A-kinase anchoring protein 9)
- ETV1 (ETS variant transcription factor 1)
- PIK3C2A (phosphatidylinositol-4-phosphate 3-kinase catalytic subunit type 2 alpha)
- GUCY1A2 (guanylate cyclase 1 soluble subunit alpha 2)
- NEXMIF (neurite extension and migration factor)
- PAX3 (paired box 3)
- AKAP12 (A-kinase anchoring protein 12)
- MSH5 (mutS homolog 5)
- IGF1R (insulin like growth factor 1 receptor)
- SEPTIN9 (septin 9)
